Gene list: Pigmented villonodular synovitis
Species: Homo sapiens
Database: Enrichr library DisGeNET
Set type: genes associated with a disease
Resource: https://www.disgenet.org

Genes (10):
CD163, SPP1, MMP1, MOAP1, NTRK1, MMP9, CSF1R, RNR2, CSF1, TNF
